Compound: SCH 50911
Species: Homo sapiens
Database: Probes & Drugs

Targets (5):
- GABBR1 (gamma-aminobutyric acid type B receptor subunit 1): antagonist; biochemical pActivity 6.5
- GABBR2 (gamma-aminobutyric acid type B receptor subunit 2): antagonist; biochemical pActivity 6.5
- KCTD12 (potassium channel tetramerization domain containing 12): antagonist; biochemical pActivity 5.75
- KCTD16 (potassium channel tetramerization domain containing 16): antagonist; biochemical pActivity 5.75
- KCTD8 (potassium channel tetramerization domain containing 8): antagonist; biochemical pActivity 5.75
